microRNA set: male mating behavior (GO:0060179)
Species: Mus musculus
Database: miEAA, GO Annotations indirect mature

microRNAs (51):
mmu-miR-374b-5p, mmu-miR-669m-5p, mmu-miR-696, mmu-miR-687, mmu-miR-494-3p, mmu-miR-148a-3p, mmu-miR-19a-3p, mmu-miR-204-5p, mmu-miR-18a-5p, mmu-miR-23a-5p, mmu-miR-26b-5p, mmu-miR-217-5p, mmu-miR-760-3p, mmu-miR-1942, mmu-miR-144-3p, mmu-miR-205-5p, mmu-miR-26a-5p, mmu-miR-568, mmu-miR-34b-5p, mmu-miR-669h-5p, mmu-miR-466f-5p, mmu-miR-216a-5p, mmu-miR-15a-5p, mmu-miR-152-3p, mmu-miR-365-3p,
mmu-miR-21a-5p, mmu-miR-369-3p, mmu-miR-344e-3p, mmu-miR-410-3p, mmu-miR-129-5p, mmu-miR-466q, mmu-miR-466i-5p, mmu-miR-466d-5p, mmu-miR-499-5p, mmu-miR-466k, mmu-miR-20a-5p, mmu-miR-466h-5p, mmu-miR-344d-3p, mmu-miR-24-3p, mmu-miR-486a-5p, mmu-miR-301a-3p, mmu-miR-466m-5p, mmu-miR-466l-5p, mmu-miR-17-5p, mmu-miR-19b-3p, mmu-miR-3473a, mmu-miR-214-3p, mmu-miR-335-3p, mmu-miR-1903, mmu-miR-3963,
mmu-miR-466j
